Organism: Mus musculus
Source: miEAA, GO Annotations indirect mature

microRNAs (46):
- mmu-miR-297b-3p
- mmu-miR-136-5p
- mmu-miR-574-5p
- mmu-miR-467f
- mmu-miR-101a-3p
- mmu-miR-590-3p
- mmu-miR-669m-3p
- mmu-miR-362-3p
- mmu-miR-124-3p
- mmu-miR-466i-3p
- mmu-miR-96-5p
- mmu-miR-7a-5p
- mmu-miR-26b-5p
- mmu-miR-466f-3p
- mmu-miR-24-3p
- mmu-miR-143-3p
- mmu-miR-466e-3p
- mmu-miR-7b-5p
- mmu-miR-26a-5p
- mmu-miR-467g
- mmu-miR-211-5p
- mmu-miR-378a-3p
- mmu-miR-129-1-3p
- mmu-miR-200b-3p
- mmu-miR-1896
- mmu-miR-324-3p
- mmu-miR-223-3p
- mmu-miR-181a-5p
- mmu-miR-145b
- mmu-let-7b-5p
- mmu-miR-692
- mmu-miR-340-5p
- mmu-miR-466d-3p
- mmu-miR-124-5p
- mmu-miR-122-5p
- mmu-miR-3064-5p
- mmu-miR-129-5p
- mmu-miR-466a-3p
- mmu-miR-204-5p
- mmu-miR-329-3p
- mmu-miR-3085-3p
- mmu-miR-15a-5p
- mmu-miR-129-2-3p
- mmu-miR-15b-5p
- mmu-miR-155-5p
- mmu-miR-466n-3p

microRNA set: decidualization (GO:0046697)
